crtap
Homo sapiens, Harmonizome dataset GeneRIF Biological Term Annotations

cartilage associated protein. The protein encoded by this gene is similar to the chicken and mouse CRTAP genes. The encoded protein is a scaffolding protein that may influence the activity of at least one member of the cytohesin/ARNO family in response to specific cellular stimuli. Defects in this gene are associated with osteogenesis imperfecta, a connective tissue disorder characterized by bone fragility and low bone mass. [provided by RefSeq, Jul 2008] (NCBI Entrez Gene Database, 10491)

Set type: biological term
Association: gene-biological term associations from literature-supported statements describing functions of genes
Measurement: association by literature curation

Genes (4):
COL1A2, COL1A1, CRTAP, P3H1
